# TGFBR2

Organism: Homo sapiens
Source: Harmonizome dataset PhosphoSitePlus Substrates of Kinases
Set type: kinase
Association: substrate-kinase associations from low-throughput or high-throughput phosphoproteomics data
Measurement: association by data aggregation

transforming growth factor, beta receptor II (70/80kDa). This gene encodes a member of the Ser/Thr protein kinase family and the TGFB receptor subfamily. The encoded protein is a transmembrane protein that has a protein kinase domain, forms a heterodimeric complex with another receptor protein, and binds TGF-beta. This receptor/ligand complex phosphorylates proteins, which then enter the nucleus and regulate the transcription of a subset of genes related to cell proliferation. Mutations in this gene have been associated with Marfan Syndrome, Loeys-Deitz Aortic Aneurysm Syndrome, and the development of various types of tumors. Alternatively spliced transcript variants encoding different isoforms have been characterized. [provided by RefSeq, Jul 2008] (NCBI Entrez Gene Database, 7048)

Genes (3):
ENG, TGFBR1, TGFBR2

Link: http://www.ncbi.nlm.nih.gov/gene/7048
